GO term: protein K63-linked deubiquitination
Species: Candida dubliniensis CD36
Database: Gene Ontology annotations
Description: A protein deubiquitination process in which a K63-linked ubiquitin chain, i.e. a polymer of ubiquitin formed by linkages between lysine residues at position 63 of the ubiquitin monomers, is removed from a protein.
Identifier: GO:0070536
Parent terms: is a protein deubiquitination
Aspect: biological process
Evidence codes: IEA electronic annotation

Genes annotated directly (1):
- CD36_24100 (ubiquitin-specific protease): acts upstream of or within, IEA
